GO term: methylmalonyl-CoA mutase activity
Species: Sus scrofa
Database: Gene Ontology annotations
Description: Catalysis of the reaction: (R)-methylmalonyl-CoA = succinyl-CoA.
Identifier: GO:0004494
Parent terms: is a intramolecular transferase activity
Aspect: molecular function
Evidence codes: IBA biological aspect of ancestor; IEA electronic annotation; ISS sequence or structural similarity

Genes annotated directly (1):
- MMUT (methylmalonyl-CoA mutase): enables, IEA; IBA; ISS
